positive regulation of microtubule nucleation
Homo sapiens, Gene Ontology annotations

Any process that increases the rate, frequency or extent of microtubule nucleation. Microtubule nucleation is the 'de novo' formation of a microtubule, in which tubulin heterodimers form metastable oligomeric aggregates, some of which go on to support formation of a complete microtubule. Microtubule nucleation usually occurs from a specific site within a cell.

Identifier: GO:0090063
Parent terms: is a regulation of microtubule nucleation; is a positive regulation of microtubule polymerization
Regulates: positively regulates microtubule nucleation
Aspect: biological process
Evidence codes: IDA direct assay; IEA electronic annotation; IMP mutant phenotype

Genes annotated directly (8):
- CKAP5 (cytoskeleton associated protein 5): involved in, IDA PMID:26414402
- DCTN1 (dynactin subunit 1): involved in, IDA PMID:23874158
- GIT1 (GIT ArfGAP 1): involved in, IMP PMID:27012601
- HSPA1A (heat shock protein family A (Hsp70) member 1A): involved in, IMP PMID:27137183; IEA
- HSPA1B (heat shock protein family A (Hsp70) member 1B): involved in, IMP PMID:27137183; IEA
- MECP2 (methyl-CpG binding protein 2): involved in, IMP PMID:25527496
- PAK1 (p21 (RAC1) activated kinase 1): involved in, IMP PMID:27012601
- PDE4DIP (phosphodiesterase 4D interacting protein): involved in, IMP PMID:29162697
